D5 dopamine receptor binding
Danio rerio, Gene Ontology annotations

Binding to a D5 dopamine receptor.

Identifier: GO:0031752
Synonyms: D1B dopamine receptor binding
Parent terms: is a dopamine receptor binding
Aspect: molecular function
Evidence codes: IBA biological aspect of ancestor

Genes annotated directly (1):
- gna12b: enables, IBA
